Set: app
Organism: Homo sapiens
Source: Harmonizome dataset Phosphosite Textmining Biological Term Annotations
Set type: biological term
Association: protein-biological term associations by occurrence of biological term in abstracts of publications describing phosphosite on protein
Measurement: association by text-mining
amyloid beta (A4) precursor protein. This gene encodes a cell surface receptor and transmembrane precursor protein that is cleaved by secretases to form a number of peptides. Some of these peptides are secreted and can bind to the acetyltransferase complex APBB1/TIP60 to promote transcriptional activation, while others form the protein basis of the amyloid plaques found in the brains of patients with Alzheimer disease. In addition, two of the peptides are antimicrobial peptides, having been shown to have bacteriocidal and antifungal activities. Mutations in this gene have been implicated in autosomal dominant Alzheimer disease and cerebroarterial amyloidosis (cerebral amyloid angiopathy). Multiple transcript variants encoding several different isoforms have been found for this gene. [provided by RefSeq, Aug 2014] (NCBI Entrez Gene Database, 351)

Genes (31):
- AKT1 (AKT serine/threonine kinase 1)
- APBA2 (amyloid beta precursor protein binding family A member 2)
- APBB1 (amyloid beta precursor protein binding family B member 1)
- APLP1 (amyloid beta precursor like protein 1)
- APLP2 (amyloid beta precursor like protein 2)
- APP (amyloid beta precursor protein)
- BACE1 (beta-secretase 1)
- CAMK2A (calcium/calmodulin dependent protein kinase II alpha)
- CAMK2B (calcium/calmodulin dependent protein kinase II beta)
- CPEB1 (cytoplasmic polyadenylation element binding protein 1)
- CTNNB1 (catenin beta 1)
- DPYSL2 (dihydropyrimidinase like 2)
- GRIA2 (glutamate ionotropic receptor AMPA type subunit 2)
- GSK3A (glycogen synthase kinase 3 alpha)
- GSK3B (glycogen synthase kinase 3 beta)
- H2AX (H2A.X variant histone)
- KAT5 (lysine acetyltransferase 5)
- LRP1 (LDL receptor related protein 1)
- MAPK1 (mitogen-activated protein kinase 1)
- MAPK3 (mitogen-activated protein kinase 3)
- MAPK8 (mitogen-activated protein kinase 8)
- MAPK8IP1 (mitogen-activated protein kinase 8 interacting protein 1)
- MAPK9 (mitogen-activated protein kinase 9)
- MAPT (microtubule associated protein tau)
- PSEN1 (presenilin 1)
- PSEN2 (presenilin 2)
- SIKE1 (suppressor of IKBKE 1)
- SORL1 (sortilin related receptor 1)
- SRC (SRC proto-oncogene, non-receptor tyrosine kinase)
- STAR (steroidogenic acute regulatory protein)
- TAB2 (TGF-beta activated kinase 1 (MAP3K7) binding protein 2)
